# protein K29-linked ubiquitination (GO:0035519)

Organism: Mus musculus
Source: miEAA, GO Annotations indirect mature

microRNAs (3):
mmu-let-7b-5p mmu-miR-9-5p mmu-miR-19b-3p
